Organism: Mus musculus
Source: Gene Ontology annotations
Aspect: biological process
Evidence codes: IBA biological aspect of ancestor; IGI genetic interaction; IMP mutant phenotype; ISO sequence orthology

Genes annotated directly (11):
- Col25a1 (collagen, type XXV, alpha 1): acts upstream of or within, IMP (occurs in motor neuron; occurs in tongue muscle) PMID:24453327
- Ece1 (endothelin converting enzyme 1): involved in, IMP (part of embryonic heart tube development; occurs in sympathetic neuron) PMID:30735130
- Edn1 (endothelin 1): involved in, IMP (part of embryonic heart tube development; occurs in sympathetic ganglion) PMID:24875861; IMP (part of embryonic heart tube development; occurs in sympathetic neuron) PMID:30735130
- Ednra (endothelin receptor type A): involved in, IMP (part of embryonic heart tube development; occurs in sympathetic ganglion) PMID:24875861; IMP (part of embryonic heart tube development; occurs in sympathetic neuron) PMID:30735130
- Fgfr3 (fibroblast growth factor receptor 3): acts upstream of or within, IMP (occurs in neuron; occurs in cochlea) PMID:17557302
- Itga4 (integrin alpha 4): involved in, ISO
- Npr2 (natriuretic peptide receptor 2): involved in, IMP PMID:25473838
- Nptx1 (neuronal pentraxin 1): acts upstream of or within, IGI with Nptx2 PMID:16763034 | involved in, IBA
- Nrp1 (neuropilin 1): involved in, IMP (occurs in heart; occurs in aorta) PMID:22790009
- Ntrk1 (neurotrophic tyrosine kinase, receptor, type 1): involved in, IMP PMID:8815902
- Sema3a (sema domain, immunoglobulin domain (Ig), short basic domain, secreted, (semaphorin) 3A): involved in, IMP (occurs in heart) PMID:22790009

GO term: axonogenesis involved in innervation
The neurite development process that generates a long process of a neuron, as it invades a target tissue.
Identifier: GO:0060385
Parent terms: is a axonogenesis; part of innervation
